# Progenitor cell, Liver, Cholangiocarcinoma

Organism: Homo sapiens
Source: CellMarker 2.0
Tissue: Liver
Condition: Cholangiocarcinoma

Marker genes (1):
- NCAM1 (neural cell adhesion molecule 1): reported as NCAM; experiment (PMID 35347134)

Cell Ontology: CL:0011026
Papers: Single-cell transcriptomic analysis suggests two molecularly subtypes of intrahepatic cholangiocarcinoma. Nature communications 2022 (PMID 35347134)
